Organism: Homo sapiens
Source: Probes & Drugs

Targets (4):
- HTT (huntingtin): biochemical pActivity 6.25
- KDM4E (lysine demethylase 4E): biochemical pActivity 4.65
- RORC (RAR related orphan receptor C): biochemical pActivity 4.45
- ALDH1A1 (aldehyde dehydrogenase 1 family member A1): biochemical pActivity 4.6

Compound: PD228604
